Disease: Maternal Phenylketonuria
Species: Rattus norvegicus
Database: Rat Genome Database disease ontology annotations
Description: A condition occurring in untreated or partially treated females with PHENYLKETONURIA when they become pregnant. This may result in damages to the FETUS, including MICROCEPHALY; MENTAL RETARDATION; congenital heart disease; FETAL GROWTH RETARDATION; and CRANIOFACIAL ABNORMALITIES. (From Am J Med Genet 1997 Mar 3;69(1):89-95)
Identifier: DOID:9008397
Synonyms: Maternal Phenylalanine Hydroxylase Deficiency Disease; PKU, Maternal; Pregnancy in Phenylketonuria
Parent terms: is a Pregnancy Complications; is a phenylketonuria
Evidence codes: IEP expression pattern; ISO sequence orthology

Genes annotated directly (2):
- Psph (phosphoserine phosphatase): IEP PMID:7201630
- Pah (phenylalanine hydroxylase): ISO PMID:14654659
